OVOL2 (Homo sapiens): relations recorded in curated interaction databases

OVOL2 interacts with AIF1L (BioGRID) [PMID 35896951]; AIFM1 (BioGRID) [PMID 35896951]; ANKHD1 (BioGRID) [PMID 33961781]; ANKRD17 (BioGRID) [PMID 33961781]; ARF1 (BioGRID) [PMID 35896951]; ARF3 (BioGRID) [PMID 35896951]; ARF4 (BioGRID) [PMID 35896951]; ARF6 (BioGRID) [PMID 35896951]; ARL8B (BioGRID) [PMID 35896951]; BAG3 (BioGRID) [PMID 23824909]; BCLAF1 (BioGRID) [PMID 35896951]; CALM1 (BioGRID) [PMID 35896951]; CALM2 (BioGRID) [PMID 35896951]; CALM3 (BioGRID) [PMID 35896951]; CAMK2D (BioGRID) [PMID 35896951]; CAND2 (BioGRID) [PMID 35896951]; CDC42 (BioGRID) [PMID 35896951]; CDK9 (BioGRID) [PMID 35896951]; CPA4 (BioGRID) [PMID 33961781]; CSNK2A1 (BioGRID) [PMID 33961781]; CSNK2A2 (BioGRID) [PMID 33961781]; CSNK2B (BioGRID) [PMID 33961781]; CTNNA1 (BioGRID) [PMID 35896951]; CTNNB1 (BioGRID) [PMID 35896951]; CTNND1 (BioGRID) [PMID 35896951].
OVOL2 interacts with DCAF7 (BioGRID) [PMID 35896951]; DCD (BioGRID) [PMID 35896951]; DDX17 (BioGRID) [PMID 35896951]; DDX39A (BioGRID) [PMID 35896951]; DDX5 (BioGRID) [PMID 35896951]; DHX15 (BioGRID) [PMID 35896951]; EFHD2 (BioGRID) [PMID 35896951]; EPSTI1 (BioGRID) [PMID 35896951]; FAM131B (BioGRID) [PMID 35896951]; FLII (BioGRID) [PMID 35896951]; FNTB (BioGRID) [PMID 33961781]; GIPC1 (BioGRID) [PMID 35896951]; GNAI1 (BioGRID) [PMID 35896951]; GSE1 (BioGRID) [PMID 33961781]; H2AZ1 (BioGRID) [PMID 35896951]; H2AZ2 (BioGRID) [PMID 35896951]; H2BC3 (BioGRID) [PMID 35896951]; H3-5 (BioGRID) [PMID 35896951]; H4C1 (BioGRID) [PMID 35896951]; H4C11 (BioGRID) [PMID 35896951]; H4C12 (BioGRID) [PMID 35896951]; H4C13 (BioGRID) [PMID 35896951]; H4C14 (BioGRID) [PMID 35896951]; H4C15 (BioGRID) [PMID 35896951]; H4C16 (BioGRID) [PMID 35896951].
OVOL2 interacts with H4C2 (BioGRID) [PMID 35896951]; H4C3 (BioGRID) [PMID 35896951]; H4C4 (BioGRID) [PMID 35896951]; H4C5 (BioGRID) [PMID 35896951]; H4C6 (BioGRID) [PMID 35896951]; H4C8 (BioGRID) [PMID 35896951]; H4C9 (BioGRID) [PMID 35896951]; HDAC1 (BioGRID) [PMID 30542118, 35896951]; HDAC3 (BioGRID) [PMID 35896951]; HECTD3 (BioGRID) [PMID 33961781]; HMG20B (BioGRID) [PMID 33961781]; HNRNPA1 (BioGRID) [PMID 35896951]; HNRNPA3 (BioGRID) [PMID 35896951]; HNRNPH3 (BioGRID) [PMID 35896951]; HSP90AA1 (BioGRID) [PMID 35896951]; HSPA9 (BioGRID) [PMID 35896951]; IMMT (BioGRID) [PMID 35896951]; IPO9 (BioGRID) [PMID 35896951]; IPP (BioGRID) [PMID 33961781]; IQGAP1 (BioGRID) [PMID 35896951]; IVNS1ABP (BioGRID) [PMID 35896951]; JAGN1 (BioGRID) [PMID 35896951]; KARS1 (BioGRID) [PMID 35896951]; KLHL36 (BioGRID) [PMID 33961781]; KPNB1 (BioGRID) [PMID 35896951].
OVOL2 interacts with LAMTOR1 (BioGRID) [PMID 35896951]; LHPP (BioGRID) [PMID 33961781]; LIMA1 (BioGRID) [PMID 35896951]; LMO7 (BioGRID) [PMID 33961781]; LRP5 (BioGRID) [PMID 33961781]; LRP6 (BioGRID) [PMID 33961781]; LSR (BioGRID) [PMID 35896951]; MACROH2A1 (BioGRID) [PMID 35896951]; MCM7 (BioGRID) [PMID 35896951]; MDM2 (BioGRID) [PMID 33961781, 35896951]; MISP (BioGRID) [PMID 35896951]; MLH1 (BioGRID) [PMID 35896951]; N4BP3 (BioGRID) [PMID 35896951]; NCOR1 (BioGRID) [PMID 35896951]; NKX2-1 (BioGRID) [PMID 28192407]; NME2 (BioGRID) [PMID 35896951]; NRBF2 (BioGRID) [PMID 35896951]; NUP93 (BioGRID) [PMID 35896951]; PARP1 (BioGRID) [PMID 30542118]; PDCD6 (BioGRID) [PMID 35896951]; PDZD11 (BioGRID) [PMID 35896951]; PID1 (BioGRID) [PMID 35896951]; POLDIP2 (BioGRID) [PMID 35896951]; PPM1B (BioGRID) [PMID 35896951]; PPP1R12A (BioGRID) [PMID 35896951].
OVOL2 interacts with PPP1R9B (BioGRID) [PMID 35896951]; PRMT5 (BioGRID) [PMID 35896951]; RALY (BioGRID) [PMID 35896951]; RBM3 (BioGRID) [PMID 35896951]; RCOR1 (BioGRID) [PMID 33961781]; RCOR3 (BioGRID) [PMID 33961781]; REEP5 (BioGRID) [PMID 35896951]; RELA (BioGRID) [PMID 35346238]; RIC8B (BioGRID) [PMID 33961781]; RPS27A (BioGRID) [PMID 35896951]; RUVBL1 (BioGRID) [PMID 35896951]; SCYL2 (BioGRID) [PMID 35896951]; SEC11A (BioGRID) [PMID 35896951]; SIPA1L1 (BioGRID) [PMID 35896951]; SMAD2 (BioGRID) [PMID 35484112]; SMAD3 (BioGRID) [PMID 35484112]; SMAD4 (BioGRID) [PMID 35484112]; SMAD7 (BioGRID) [PMID 35484112]; SMARCA5 (BioGRID) [PMID 35896951]; SSRP1 (BioGRID) [PMID 35896951]; STAT1 (BioGRID) [PMID 35896951]; SUB1 (BioGRID) [PMID 35896951]; SVIL (BioGRID) [PMID 35896951]; TAF12 (BioGRID) [PMID 35896951]; THRAP3 (BioGRID) [PMID 35896951].
OVOL2 interacts with TJP1 (BioGRID) [PMID 35896951]; TMED2 (BioGRID) [PMID 35896951]; TMOD3 (BioGRID) [PMID 35896951]; TNPO1 (BioGRID) [PMID 33961781]; TNPO2 (BioGRID) [PMID 33961781]; TOM1L2 (BioGRID) [PMID 35896951]; TRA2A (BioGRID) [PMID 35896951]; TRIM25 (BioGRID) [PMID 29117863]; TRIP11 (BioGRID) [PMID 35896951]; U2AF1 (BioGRID) [PMID 35896951]; UBE2V2 (BioGRID) [PMID 35896951]; UNC45A (BioGRID) [PMID 35896951]; USP7 (BioGRID) [PMID 33961781]; WDR77 (BioGRID) [PMID 35896951]; XRCC5 (BioGRID) [PMID 35896951]; ZNF526 (IntAct/BioGRID) [PMID 32296183]; ZZEF1 (BioGRID) [PMID 33961781].
OVOL2 is in a complex with CTNNB1 (CORUM) [PMID 26619963]; TCF4 (CORUM) [PMID 26619963].